PMC10537080__F2
Homo sapiens, Harmonizome dataset PFOCR Pathway Figure Associations 2024

Critical role of platelet in cancer progression and metastasis (Pathway Figure Optical Character Recognition, )

Study: PMC10537080
Link: https://pfocr.wikipathways.org/figures/PMC10537080__F2.html
Set type: pathway
Association: protein-pathway associations extracted from figures in published literature
Measurement: association by literature curation

Genes (7):
ADAM17 CD40 ICAM1 MICA MICB RHOA VCAM1
